# Lymphoblastoid BTO:0000773 X126.126 HM18.GM12878

Organism: Homo sapiens
Source: Enrichr library ProteomicsDB 2020
Set type: proteins with high abundance in a cell line or tissue by mass spectrometry
Resource: https://www.proteomicsdb.org/

Genes (332):
TMEM11, MTA2, ZFHX3, LAGE3, WBP11, MRPL41, ATP5F1C, NUP210, PLEKHO2, NFKB1, SMARCE1, ATP5PD, CRELD2, PSMA6, FAS, ERAP2, ACYP2, EIF1AX, MME, RABGEF1, ADRM1, PNN, MRPL46, TRA2A, ZBTB2,
PTDSS1, PSMC3, PPP1R12B, NOVA2, TARDBP, FAM149B1, BARD1, OAS2, CENPV, TP53RK, MRPS15, SRRM1, BRF1, AARS1, REXO4, NSFL1C, PSMD3, CNOT3, CD48, NUBP2, ACAA2, DNAJC8, SMU1, RPL28, TRERF1,
DNAJB6, CASZ1, ARPC5L, ATXN2L, CLCNKB, NUDCD2, LSM7, DPH5, ERG28, DPP3, KIN, C5, PLXNA2, CSK, USP40, TFB1M, YARS1, GGH, SPP2, SHOC2, PSMD8, IGLV3-1, FAAP100, NOLC1, ADAT1,
RPIA, IGHM, ADO, TOMM20, TAPBPL, CD53, IDH3A, EIF3A, FARSB, TMX2, AP1G1, ME2, CSPP1, EXOSC6, IGHD, PHF21A, LATS1, LYSMD2, FEN1, PDCD4, PDK3, TSFM, MEMO1, UQCRQ, PEF1,
CLPP, HNRNPA0, SNX14, FCGR2B, CD2AP, HLA-DPA1, CYB561D2, DSC2, PSMB8, MTIF2, FKBP5, SUCLG1, UBE2V2, STX5, RALA, PTGES2, TPCN1, TAP1, PSMB9, ITGB8, F11R, RBX1, DYNLL2, KDM6A, SEC11C,
CHMP3, THOP1, PLAA, FCER1G, IDH3B, FAH, NDUFB8, STARD13, BCKDHB, DPY30, HAUS4, ALDH9A1, SOS1, GNAI3, TMCO1, LMTK2, HSD17B7, BUB3, FNBP1, FBXO11, SYVN1, CASP3, RHBDD2, WDR18, ECH1,
MCCC2, LMAN1, PPID, PNO1, CAND1, SNRPB2, FIS1, AHDC1, PSMA4, DKC1, ADPRH, UBA2, MT-CYB, RANBP3, EBI3, GAP43, SART3, PSMD13, NSMCE1, SERF2, UBE2D2, KCTD18, ARL6IP6, AP1M1, GPS1,
POLI, EIF2AK2, RAB18, COPB2, ENSA, ALDH5A1, PHF12, NDUFS7, CERS6, SLAMF1, SIK2, CTSS, CD47, GSDMD, SENP6, GNL3L, NIPSNAP2, SRA1, CENPE, UBTF, SREBF2, PHF5A, GM2A, BZW1, SEC22B,
MIX23, MT-ATP8, IDH3G, TNRC6C, TIMM9, APEH, OSTF1, SP110, FAM184A, CHCHD2, REST, BST2, MAT2A, OXCT1, LYST, ATP2A2, TMEM41A, MANSC1, PMVK, ARPC1B, ANXA7, SUPT16H, CLTCL1, ZRANB2, NDUFV2,
MITD1, CAPN11, THRAP3, ELMO1, SEPTIN1, IRF4, WDR82, FCRLA, PFDN1, CHGB, RGL2, LITAF, NDUFB3, MRPL49, BDH1, NDEL1, NECAP2, PRMT5, OGDH, DYNLL1, DDX3X, LYPLA1, BAG2, HLA-DQB1, ZNF438,
UFC1, RAB11B, TBX3, PDE7A, TMED3, COX14, MATR3, CACNG6, SAR1A, PGK2, IGF2BP3, EPC1, GMPPA, TOP1, EFTUD2, COX4I1, MAT2B, ATAD3A, MAPK15, PRADC1, NUP85, RTEL1, POLR2E, GSS, SLC2A5,
VPS29, TNRC18, TFAM, CCDC50, NDUFA2, NPC2, COXFA4, EHD4, IGHV3-20, SEC24A, FAM124A, ITGB7, CADM3, AHSA1, SMC2, HLA-DPB1, ARPC5, BNIP1, MAP2K1, ENOPH1, ZC3H7A, EVI5, LSM3, TXNL4A, API5,
ARHGAP39, TBCB, ABT1, ELOVL5, GLMN, CIBAR2, TRPC1, TRIM25, CBFA2T2, PAFAH1B1, PSMD1, SARNP, TMEM209, SRRT, TBL2, MPHOSPH6, LARP6, TTC21B, NDUFS3, TOMM5, GGCT, TMEM167A, GTF2IRD1, RPL36AL, CAPN1,
BCOR, ADSS2, COX7C, SEC24D, HERC5, UBR7, RTN1
